Organism: Homo sapiens
Source: miEAA, miRPathDB GO Biological process mature

microRNAs (25):
hsa-miR-155-5p, hsa-miR-484, hsa-miR-214-3p, hsa-miR-34c-5p, hsa-miR-200c-3p, hsa-let-7c-5p, hsa-miR-126-3p, hsa-miR-26a-5p, hsa-miR-30c-5p, hsa-miR-34a-5p, hsa-miR-186-5p, hsa-miR-195-5p, hsa-miR-449a, hsa-miR-615-3p, hsa-miR-193b-3p, hsa-miR-200b-3p, hsa-miR-15a-5p, hsa-miR-27a-3p, hsa-miR-29c-3p, hsa-miR-199a-5p, hsa-miR-29a-3p, hsa-miR-541-5p, hsa-miR-29b-3p, hsa-miR-200a-3p, hsa-miR-708-5p

microRNA set: histone lysine methylation
